SW900
Homo sapiens, Harmonizome dataset COSMIC Cell Line Gene Mutation Profiles

Set type: cell line
Association: gene-cell line associations by mutation of gene in cell line
Measurement: gene mutation by data aggregation

Genes (575):
AADACL2, AASDH, ABCB8, ACACB, ACADSB, ACKR1, ACSBG1, ACSM2A, ADAM10, ADAM2, ADAMTS9, ADAMTSL2, ADAMTSL4, ADAP1, ADCY2, ADD2, ADGRL2, ADNP2, AGBL2, AGXT, AHCTF1, AHNAK, AHNAK2, AK5, AKAP6,
AKNAD1, AKR1A1, ALYREF, ANK1, ANK2, ANKRD36, ANKRD37, ANKS6, ANO8, AOC3, APCS, APPL1, ARFIP2, ARHGAP23, ARHGAP6, ARHGEF10, ASXL3, ATP10B, ATP2B1, ATR, ATXN2L, B3GALT2, BACH1, BCAT1, BID,
BMX, BOC, BRD9, BSN, BTBD7, C1QTNF2, C7, C8A, CACNA1B, CACNA1E, CACNA1G, CACNA1I, CAPN14, CAPN9, CARD17P, CARMIL2, CASD1, CBS, CCDC146, CCDC15, CCDC159, CCDC85A, CCDC88A, CCSER1, CD200R1,
CD93, CDC25B, CDC7, CDH10, CEP295, CFAP46, CFHR5, CHD2, CHRDL2, CHST6, CLDN11, CLRN2, CLUL1, CMTM4, CNDP1, CNGA2, CNNM4, CNTRL, COG7, COL12A1, COL13A1, COL14A1, COL16A1, COL1A1, COL27A1,
COL3A1, COL4A2, COL5A1, CPD, CRB1, CRIM1, CSMD1, CTLA4, CTU2, CUBN, CXCL12, CYP2A13, CYP4F2, DBH, DBR1, DCAF4L2, DCHS2, DCP1B, DDHD1, DDX25, DEFA5, DEPDC1, DIP2B, DIP2C, DLEC1,
DLG1, DLG5, DMD, DNAH1, DNAH5, DNAH6, DNAJC5B, DNMT1, DOCK1, DPPA2, DPYS, DSG1, DSN1, DTHD1, DXO, DYNC2I2, E2F8, ECPAS, EFCAB6, EGR2, EIF2AK1, EIF4G3, ELAPOR2, ELN, ELOA3DP,
ENTHD1, EPB41L1, EPHA5, EPHB1, EPHB6, ERCC6, ERP44, ERV3-1, EVC2, EXOC6, EYS, FAH, FAM135B, FAM161B, FAM162B, FAM47A, FAT1, FAT3, FBN2, FBXO6, FCHO2, FGD5, FGFBP2, FIBIN, FLG,
FLG2, FLI1, FLRT2, FMN2, FMNL3, FOXL1, FRMD6, FRYL, FSIP2, GABRA5, GABRG1, GAD1, GAL3ST4, GALNT17, GALNT9, GALNTL5, GFAP, GFI1B, GFRA1, GGT1, GJC2, GLIS1, GMEB1, GNAS, GNAT2,
GPBP1L1, GPD2, GPR87, GRK7, GSX2, H2BC18, H6PD, HAVCR1, HDAC6, HEATR3, HEPH, HHLA1, HIVEP2, HLCS, HLX, HOXA9, HSPA4L, HSPA8, HTR5A, HYDIN, IFT54, IGFN1, IL22RA1, IL7R, ILDR2,
IQCN, ITGB4, ITIH5, ITPK1, JAM2, KANK3, KCND2, KCNH1, KCNIP3, KCNK3, KCNT1, KCNV2, KDM3B, KDM4D, KIAA0825, KIAA1210, KIAA1217, KIAA1549, KIAA1614, KIF21B, KIF26B, KIF27, KIR2DL3, KIRREL3, KIT,
KLRD1, KMT2D, KRAS, KRT33A, LAMC2, LDLRAD3, LILRB1, LIPE, LMOD2, LRIT2, LRP1B, LRRIQ3, LZTS1, MAMLD1, MAP10, MAP3K4, MARCHF6, MARCO, MAT1A, MBL2, MED1, MEF2C, MESD, MEX3B, MIER3,
MIOS, MNMIP1, MORC1, MORF4L1, MOSPD2, MPDZ, MPP3, MPPED1, MROH7, MRPL48, MRTFB, MTMR4, MTRR, MUC12, MUC16, MUC17, MUC3A, MUC3B, MUC4, MYH11, MYH13, MYH2, MYH4, MYH8, MYOM1,
MYT1L, NAA35, NAV1, NAV2, NBAS, NBEAL1, NBPF12, NEB, NEK1, NELL1, NEURL1B, NFIC, NHLRC2, NINL, NIPA1, NIPAL4, NLRP12, NME6, NOBOX, NPEPL1, NPHP4, NPM3, NPR3, NPVF, NT5C1B,
NTM, NTNG1, NTRK3, NUCKS1, NXN, NXPE2, NXPH2, OC90, ODAD2, OLFM3, OPRM1, OR10G8, OR10J3, OR11L1, OR2T4, OR4K2, OR51A2, OR51B4, OR51D1, OR5AP2, OR5D18, OR5F1, OR5L1, OR6C1, OR6C70,
OR6K3, OR8J3, OSBPL8, OXR1, PATJ, PAX3, PBLD, PCDH15, PCDHA1, PCDHB6, PCDHGB7, PCYT1B, PDE12, PDE3A, PDZRN4, PEAK1, PGR, PHF21B, PHTF2, PIGO, PIP4K2C, PITRM1, PIWIL2, PKD1L3, PKDREJ,
PKP2, PKP4, PLA2G4D, PLA2G4E, PLB1, PLCG1, PLD2, PLEKHH1, PLLP, PLXND1, PNMT, POF1B, POLL, POLR3E, POU3F3, PPP1R15A, PPP2R1A, PPP2R2B, PPP6R1, PRAMEF12, PRICKLE2, PRSS16, PSD, PSG1, PTPN6,
PTPRG, PTPRJ, PTPRN2, PTPRT, PTTG1IP, QRICH2, RAB18, RAB28, RAB37, RALYL, RARRES1, RDH10, REL, RELN, RERE, RERGL, RFX7, RGMA, RGS5, RIC1, RIF1, RIMS2, RIPK2, RNASEH2B, RNF150,
RNF175, ROCK2, RP1, RPL9, RPS6KA5, RPS7, RSPH10B, RTN2, RUBCNL, RUNX1T1, RUSC2, RXFP3, RYR2, S100A7, SAV1, SCEL, SCN1A, SEC14L1, SEC23B, SELPLG, SEMA3E, SEMA5B, SERHL2, SERPINA1, SERPINB11,
SFRP4, SGCZ, SH2D1B, SH3BP1, SHCBP1, SHROOM2, SIGLEC1, SIRPA, SIX6, SLA2, SLC16A6, SLC17A2, SLC17A8, SLC25A41, SLC25A52, SLC26A4, SLC27A6, SLC37A2, SLC47A2, SLC5A10, SLC8A1, SLCO1B1, SLFN13, SLITRK4, SMAD3,
SMO, SMPDL3B, SNRNP40, SORCS1, SOS2, SPAG5, SPOCK3, SPRYD7, SPTA1, SPTBN4, SRCAP, ST8SIA1, ST8SIA4, STAB2, STS, SULT1C2, SV2C, SYCE1, SYCP1, SYNDIG1, SYNE2, SYNJ1, SYT16, SYT5, TAS1R2,
TAS2R1, TAS2R30, TBC1D8B, TCN1, TCP11L2, TENM4, TF, TGIF2LX, THOC3, THSD7B, THYN1, TIMD4, TIMELESS, TLX1, TM4SF18, TMCC2, TMEM132D, TMEM232, TMEM59L, TMEM61, TMEM74, TMLHE, TMOD4, TMX1, TNK2,
TNR, TNXB, TP53, TPPP2, TRAM1, TRIM23, TRIM9, TRIP11, TRIP6, TRPS1, TRPV1, TSHR, TSPOAP1, TTC7B, TTN, UBE2H, UNC80, UQCRB, USH2A, VAV3, VCF2, VPS13C, VPS26B, VPS50, VSTM1,
VWA3B, VWA8, WDR74, WNT2, XKR4, ZAP70, ZC3H12C, ZC3HC1, ZFAND4, ZFHX4, ZG16, ZIC3, ZNF318, ZNF345, ZNF385D, ZNF423, ZNF451, ZNF536, ZNF566, ZNF621, ZNF804A, ZNF804B, ZNF99, ZP4, ZYX
